microRNA set: Epb4.1
Species: Mus musculus
Database: miEAA, miRTarBase mature

microRNAs (1):
- mmu-miR-30e-5p
